Organism: Mus musculus
Source: DIANA-TarBase v9

Targets supported by HITS-CLIP (288):
Abcd4, Abhd2, Acaa2, Acsl3, Adam10, Adamtsl3, Adcy6, Adcy7, Agfg1, Ankhd1, Ap4e1, Appbp2, Aqr, Arf3, Arhgef12, Arid4b, Arrdc3, Atp1b1, Atp6ap2, Atp6v1c1, Atp7a, Atrn, B4galt6, Bace1, Baz1a,
Bcl6, Birc6, Bmpr2, Braf, Brd10, Brwd3, Btaf1, Btbd10, Cacna2d1, Cbfb, Ccar1, Ccnl1, Ccnl2, Ccser2, Cdc123, Cdc42, Cdin1, Cemip2, Chmp5, Chsy1, Ckap5, Cnot1, Cnot11, Cnot2, Col12a1,
Colgalt1, Creb1, Creb3, Crebbp, Crebrf, Ctdspl2, Dclk1, Ddhd1, Ddx17, Ddx3x, Ddx42, Ddx56, Dennd6a, Dhcr24, Dnajc13, Dzip3, E2f2, Eef1d, Eif4g3, Emc7, Entrep3, Eri3, Ermp1, Errfi1, Etf1,
Ets1, Ets2, F3, Fam117a, Fam53c, Fbxl3, Flna, Fubp1, Fubp3, Fxr1, Fyttd1, Gapvd1, Gatad2b, Ghr, Gigyf2, Gli3, Gls, Gm37240, Gnpat, Gpam, Gpbp1l1, Gse1, Gsk3b, Gtf2a1, Hes1,
Hivep2, Hmga2, Hmgcs1, Hnrnpl, Hnrnpll, Hoxc5, Huwe1, Inhba, Ints6l, Ipo7, Jak1, Kat6b, Kdelr3, Kdm2a, Kdm5a, Kdm6b, Kif20b, Kif2a, Kifap3, Kmt2a, Kmt2c, Kpna1, Kpnb1, Lrif1, Lurap1l,
Maged2, Mak16, Marchf6, Mast2, Med13, Med13l, Mef2c, Met, Mier1, Mitf, Mon2, Mphosph8, Mrps18c, Msi2, Mtdh, Myo1e, Myom2, Nbeal1, Nbr1, Ncoa7, Ndufv2, Nipbl, Nmd3, Notch2, Nrp2,
Nrros, Nsd3, Nucks1, Nudt4, Nufip2, Oga, Ophn1, Orc5, Otud7b, Pa2g4, Pan3, Phf20, Pigu, Pik3r3, Pkd1, Pkn2, Plagl2, Pnisr, Ppm1a, Ppp1r12a, Ppp2cb, Ppp4r3a, Ppp4r3b, Prkaa1, Prkaca,
Prmt1, Prox1, Prr12, Ptch1, Ptprd, Ptprk, Pum1, Pura, Qrich1, Rab3gap1, Ranbp2, Rasal2, Rbm24, Rbm27, Rc3h2, Rev3l, Rhot1, Rnf185, Rras2, Rsbn1, Rsf1, Ryr1, Scaf8, Sdcbp, Sel1l,
Senp1, Septin11, Setd5, Sft2d2, Skil, Slain2, Slc16a1, Slc30a9, Slc44a1, Slc6a6, Slc6a8, Slc7a2, Slf2, Smarca2, Smarcc1, Snai2, Son, Spin1, Spred1, Sptlc2, Srcap, Srebf2, Srek1ip1, Srpk1, Srpk2,
Srrm1, Srrm2, Stau1, Steap2, Sub1, Syncrip, Taf1, Taf7, Tagln2, Tbc1d10c, Tbl1x, Tbl1xr1, Tceal9, Tet3, Tgfbr1, Thoc2, Timm8b, Tiparp, Tmcc1, Tmcc3, Tmem164, Tmem168, Tmx3, Tnrc6a, Tnrc6b,
Traf6, Trim72, Trip12, Trmt1l, Trpm7, Tsc22d2, Ttn, Tut4, Uaca, Ube2r2, Ube2w, Ube3a, Ubn1, Ubqln2, Ubr3, Ubxn4, Upf2, Usp14, Usp22, Usp42, Virma, Vps13d, Wdfy1, Wdr26, Wdr37,
Wee1, Ythdc1, Ywhab, Yy1, Zbtb10, Zbtb38, Zcchc2, Zfand3, Zfhx3, Zfhx4, Zfp462, Zfp592, Zfp697

microRNA: mmu-miR-381-3p
